Organism: Arabidopsis thaliana
Source: miEAA, miRBase Seed family mature

microRNAs (1):
- ath-miR8173

microRNA set: UGUGCUG
